# mmu-miR-6933-5p

Organism: Mus musculus
Source: DIANA-TarBase v9

Targets supported by HITS-CLIP (2):
Fzd5, Vasp
